Gene list: regulation of synaptic vesicle priming
Species: Homo sapiens
Database: Harmonizome dataset SynGO Synaptic Gene Annotations
Description: Any process that modulates the frequency, rate or extent of synaptic vesicle priming. Synaptic vesicle priming is the formation of SNARE-containing complexes, bringing synaptic vesicle membrane and plasma membranes into close proximity and thereby facilitating membrane fusion. (Gene Ontology, GO_0010807)
Set type: biological term
Association: gene-biological terms associations from curated gene annotations
Measurement: association by literature curation

Genes (7):
BRSK1 NAPA OSBPL2 SEPTIN9 STXBP5 SYNGR3 SYP
